Plasmodium Cysteine protease falcipain (Malaria CPF)
Therapeutic Target Database, literature-reported target



Drugs by highest clinical status
Terminated: Pepstatin (inhibitor)
Investigative: Leupeptin (inhibitor)
